Organism: Homo sapiens
Source: miEAA, TransmiR Transcription factors precursor

microRNAs (5):
hsa-mir-10396a, hsa-mir-3648-2, hsa-mir-4485, hsa-mir-4503, hsa-mir-5093

microRNA set: MBD4
